# phosphoribosylanthranilate isomerase activity

Organism: Saccharomyces cerevisiae S288C
Source: Gene Ontology annotations
Aspect: molecular function
Evidence codes: IBA biological aspect of ancestor; IDA direct assay; IEA electronic annotation; IMP mutant phenotype; RCA reviewed computational analysis

Catalysis of the reaction: N-(5-phospho-beta-D-ribosyl)anthranilate = 1-(2-carboxyphenylamino)-1-deoxy-D-ribulose 5-phosphate.

Genes annotated directly (1):
- TRP1 (phosphoribosylanthranilate isomerase TRP1): enables, IDA PMID:3286643; IMP PMID:348687; IEA; IBA; 3 more

Identifier: GO:0004640
Parent terms: is a intramolecular oxidoreductase activity, interconverting aldoses and ketoses
